# MP_NARROW_SNOUT

Organism: Mus musculus
Source: MSigDB 2026.2.Mm, Mammalian Phenotype Ontology

decreased width of the anterior facial part of the face or muzzle containing the oral and nasal regions

Members (7):
- Rere (arginine glutamic acid dipeptide (RE) repeats)
- Mdga2 (MAM domain containing glycosylphosphatidylinositol anchor 2)
- Nosip (nitric oxide synthase interacting protein)
- Egfr (epidermal growth factor receptor)
- Tfap2a (transcription factor AP-2, alpha)
- Twist2 (twist basic helix-loop-helix transcription factor 2)
- Prdm16 (PR domain containing 16)

Exact source: MP:0030191
